Disease: autosomal recessive limb-girdle muscular dystrophy type 29
Species: Drosophila melanogaster
Database: Alliance of Genome Resources disease annotations
Description: An autosomal recessive limb-girdle muscular dystrophy characterized by onset of muscle weakness predominantly affecting the proximal lower limbs, although upper limb involvement also occurs that has material basis in homozygous or compound heterozygous mutation in the SNUPN gene on chromosome 15q24.
Identifier: DOID:0061134
Synonyms: LGMDR29; SNUPN DEFICIENCY MUSCULAR DYSTROPHY
Parent terms: is a autosomal recessive limb-girdle muscular dystrophy
Evidence codes: IEA electronic annotation

Associated genes (1):
- Snup (Snurportin): implicated via orthology, IEA based on SNUPN (Hsa)
